olfactory bulb
Danio rerio, FishEnrichr library Anatomy GeneRIF Predicted zscore

Set type: genes predicted for the term from their co-expression with genes already linked to it

Genes (11):
- appb (amyloid beta precursor protein b)
- draxina (dorsal inhibitory axon guidance protein a)
- fgfr2 (fibroblast growth factor receptor 2)
- lgr4 (leucine rich repeat containing G protein-coupled receptor 4)
- lurap1 (leucine rich adaptor protein 1)
- mef2cb (myocyte enhancer factor 2cb)
- mul2 (mitochondrial E3 ubiquitin protein ligase 2)
- ndrg4 (NDRG family member 4)
- stmn2b (stathmin 2b)
- tcf7l2 (transcription factor 7 like 2)
- tgfb1a (transforming growth factor, beta 1a)
